Organism: Mus musculus
Source: MouseCyc, ConsensusPathDB

Genes (8):
Cept1, Chka, Chkb, Etnk1, Etnk2, Pcyt2, Pigf, Selenoi

Pathway: phosphatidylethanolamine biosynthesis II
